GO term: cardiac neural crest cell development involved in heart development
Species: Rattus norvegicus
Database: Gene Ontology annotations
Description: The process aimed at the progression of a cardiac neural crest cell over time, from initial commitment of the cell to its specific fate, to the fully functional differentiated cell that contributes to the development of the heart.
Identifier: GO:0061308
Parent terms: is a neural crest cell development; part of cardiac neural crest cell differentiation involved in heart development
Child terms with annotated genes: neural crest cell migration involved in heart formation (1); cardiac neural crest cell development involved in outflow tract morphogenesis (10)
Aspect: biological process
Evidence codes: ISO sequence orthology

Genes annotated directly (3):
- Mapk1 (mitogen activated protein kinase 1): acts upstream of or within, ISO
- Cited2 (Cbp/p300 interacting transactivator with ED-rich tail 2): acts upstream of or within, ISO
- Mapk3 (mitogen activated protein kinase 3): acts upstream of or within, ISO

Further genes annotated to more specific terms (10):
Pitx2, Hand2, Folr1, Edn1, Twist1, Cdc42, Hes1, Dicer1, Jag1, Ednra
